microRNA set: mir-1912
Species: Homo sapiens
Database: miEAA, miRBase Family precursor

microRNAs (1):
- hsa-mir-1912
